Gene set: cytoplasmic translation (GO:0002181)
Species: Caenorhabditis elegans
Database: WormEnrichr library GO Biological Process 2018
Set type: genes annotated to a Gene Ontology biological process

Genes (22):
rpl-36, rpl-26, R74.7, rpl-15, rpl-7, rplp-1, rpl-9, cif-1, rplp-0, rpl-29, mrpl-2, rpl-8, rpl-35A, rpl-6, erfa-3, rpl-31, rpl-22, rpl-17, drr-2, F49C12.11, erfa-1, F27D4.4
